GO term: negative regulation of respiratory burst
Species: Mus musculus
Database: Gene Ontology annotations
Description: Any process that decreases the rate frequency or extent of a phase of elevated metabolic activity, during which oxygen consumption increases; this leads to the production, by an NADH dependent system, of hydrogen peroxide (H2O2), superoxide anions and hydroxyl radicals.
Identifier: GO:0060268
Parent terms: is a negative regulation of metabolic process; is a regulation of respiratory burst
Regulates: negatively regulates respiratory burst
Child terms with annotated genes: negative regulation of respiratory burst involved in inflammatory response (6)
Aspect: biological process
Evidence codes: IMP mutant phenotype; ISO sequence orthology

Genes annotated directly (2):
- Bcr (BCR activator of RhoGEF and GTPase): acts upstream of or within, IMP PMID:7889565
- Apoh (apolipoprotein H): involved in, ISO

Further genes annotated to more specific terms (6):
- Dusp10 (dual specificity phosphatase 10)
- Grn (granulin)
- Ins1 (insulin I)
- Ins2 (insulin II)
- Rps19 (ribosomal protein S19)
- Slamf8 (SLAM family member 8)
